# Receptor ligands

Organism: Homo sapiens
Source: HGNC gene groups

Members (100):
- AMH (anti-Mullerian hormone)
- ANGPT1 (angiopoietin 1)
- ANGPT2 (angiopoietin 2)
- ANGPT4 (angiopoietin 4)
- ANGPTL1 (angiopoietin like 1)
- ANGPTL3 (angiopoietin like 3)
- ANGPTL7 (angiopoietin like 7)
- ANXA1 (annexin A1)
- APELA (apelin receptor early endogenous ligand)
- APP (amyloid beta precursor protein)
- AREG (amphiregulin)
- ARF1 (ARF GTPase 1)
- ARHGDIB (Rho GDP dissociation inhibitor beta)
- BID (BH3 interacting domain death agonist)
- C3 (complement C3)
- C5 (complement C5)
- CALM1 (calmodulin 1)
- CALM2 (calmodulin 2)
- CALM3 (calmodulin 3)
- CAMP (cathelicidin antimicrobial peptide)
- CD274 (CD274 molecule)
- CFLAR (CASP8 and FADD like apoptosis regulator)
- CGA (glycoprotein hormones, alpha polypeptide)
- CGB3 (chorionic gonadotropin subunit beta 3)
- COPA (coat protein complex I subunit alpha)
- CORT (cortistatin)
- CSF3 (colony stimulating factor 3)
- CTSG (cathepsin G)
- DEFB4A (defensin beta 4A)
- EPO (erythropoietin)
- F2 (coagulation factor II, thrombin)
- FGA (fibrinogen alpha chain)
- FGB (fibrinogen beta chain)
- FGF1 (fibroblast growth factor 1)
- FGF10 (fibroblast growth factor 10)
- FGF2 (fibroblast growth factor 2)
- FGF23 (fibroblast growth factor 23)
- FGF3 (fibroblast growth factor 3)
- FGF4 (fibroblast growth factor 4)
- FGF5 (fibroblast growth factor 5)
- FGF6 (fibroblast growth factor 6)
- FGF7 (fibroblast growth factor 7)
- FGF8 (fibroblast growth factor 8)
- FGF9 (fibroblast growth factor 9)
- FGG (fibrinogen gamma chain)
- FLT3LG (fms related receptor tyrosine kinase 3 ligand)
- FN1 (fibronectin 1)
- FSHB (follicle stimulating hormone subunit beta)
- GCG (glucagon)
- GUCA2A (guanylate cyclase activator 2A)
- GUCA2B (guanylate cyclase activator 2B)
- HEBP1 (heme binding protein 1)
- HTT (huntingtin)
- ICAM1 (intercellular adhesion molecule 1)
- ICAM2 (intercellular adhesion molecule 2)
- ICOSLG (inducible T cell costimulator ligand)
- INSL3 (insulin like 3)
- INSL5 (insulin like 5)
- LGALS1 (galectin 1)
- LGALS3 (galectin 3)
- LGALS3BP (galectin 3 binding protein)
- LGALS9 (galectin 9)
- LHB (luteinizing hormone subunit beta)
- LIF (LIF interleukin 6 family cytokine)
- LRRC4B (leucine rich repeat containing 4B)
- MMP1 (matrix metallopeptidase 1)
- MMP13 (matrix metallopeptidase 13)
- MT-RNR2 (mitochondrially encoded 16S RNA)
- NCAN (neurocan)
- NCR3LG1 (natural killer cell cytotoxicity receptor 3 ligand 1)
- NDP (norrin cystine knot growth factor NDP)
- PDCD1LG2 (programmed cell death 1 ligand 2)
- PPBP (pro-platelet basic protein)
- PROC (protein C, inactivator of coagulation factors Va and VIIIa)
- PROK1 (prokineticin 1)
- PROK2 (prokineticin 2)
- PSAP (prosaposin)
- PTH (parathyroid hormone)
- PTH2 (parathyroid hormone 2)
- PTHLH (parathyroid hormone like hormone)
- PTN (pleiotrophin)
- QRFP (pyroglutamylated RFamide peptide)
- RAC1 (Rac family small GTPase 1)
- RAC2 (Rac family small GTPase 2)
- RAC3 (Rac family small GTPase 3)
- RARRES2 (retinoic acid receptor responder 2)
- RB1 (RB transcriptional corepressor 1)
- RGS2 (regulator of G protein signaling 2)
- SAA1 (serum amyloid A1)
- SELPLG (selectin P ligand)
- SPP1 (secreted phosphoprotein 1)
- THPO (thrombopoietin)
- TRH (thyrotropin releasing hormone)
- TSHB (thyroid stimulating hormone subunit beta)
- UTS2 (urotensin 2)
- UTS2B (urotensin 2B)
- VCAM1 (vascular cell adhesion molecule 1)
- VTN (vitronectin)
- VWF (von Willebrand factor)
- WIF1 (Wnt inhibitory factor 1)

Further genes annotated to more specific terms (293):
IL3, RSPO3, TNFSF4, IFNA22P, IL1A, INHBE, PENK, BMP5, IFNNP, GDF3, EFNA1, GALP, IFNWP4, CXCL2, BMP8A, BMP7, AVP, WNT9B, IL36A, IFNA21, APLN, NPVF, CCL24, CXCL13, PPY,
LEFTY1, CSF1, OXT, IL34, CHGA, SST, XCL2, IFNA1, GIP, NRTN, CCL4L2, UCN3, CCL21, CCL23, NTS, IFNWP2, CCL7, RSPO2, GDF9, GRP, BMP3, ADM, GHRH, INHA, IFNG,
IFNA4, CCL4, CSHL1, TNFSF18, GDF6, EDN3, UCN2, HCRT, MSTN, CSH2, WNT8B, IL26, WNT8A, WNT5A, IL18, WNT5B, NODAL, IFNA7, IL19, BMP4, VEGFB, NTF3, LEP, NPW, WNT10B,
WNT3A, IL33, TNFSF11, IFNK, VEGFD, WNT9A, IL17A, BDNF, IL36G, IFNA14, WNT10A, IL15, LEFTY2, CXCL9, BMP6, CCL11, GDF2, VEGFC, GDNF, GDF10, NTF6G, IFNB1, CXCL8, IFNA2, TNFSF10,
GNRH2, EFNA5, IL23A, IFNA6, BMP15, WNT1, CCL14, CCL8, NPFF, CCL28, GDF15, IL17C, UCN, IFNWP5, NGF, IFNA20P, IL32, FASLG, TGFB2, IFNE, CCL26, IL12A, CXCL6, IFNL4, EFNA3,
RLN3, IL36RN, IL12B, IFNWP15, ADCYAP1, IFNA8, GHRL, WNT16, WNT2B, ADM2, IL27, CCL17, IL10, GH2, CXCL12, GNRH1, TNFSF14, CCL25, CD40LG, CCL2, IGF2, EFNB2, PYY, IL16, CCL13,
NMS, IFNA5, IL13, PRLH, CCL5, BMP1, CCL4L1, IFNA11P, ARTN, CXCL11, TNFSF13, WNT7B, IL37, SCT, CCL1, IL31, XCL1, IL36B, CCL22, IL9, RLN2, CCL19, EFNA4, IFNWP18, IFNL1,
CALCA, PDYN, IFNA16, NPY, BMP8B, CD70, EDN1, CCL3L3, INHBB, EFNB3, NPB, IL5, POMC, INS, BMP10, IL2, AGT, CXCL3, CCL16, IL17F, INHBC, CCL15, LTB, TNFSF8, CXCL14,
GDF5, IFNA10, RSPO4, CALCB, TAC1, IL21, IFNA12P, CXCL16, IFNWP9, WNT7A, GDF7, CCL3, PSPN, VIP, IFNL2, MLN, GDF11, NPPC, BMP2, NPPB, TNFSF12, IL17D, NPPA, EDN2, CSF2,
IL38, RSPO1, WNT4, PMCH, VEGFA, IL25, INHBA, NTF6B, GDF1, AGRP, IL24, PRL, CCL3L1, IL4, RLN1, KNG1, IL20, TGFB1, CXCL17, GAL, TAC3, IAPP, KISS1, NTF4, GAST,
LTA, CCL20, NTF6A, TNF, IL7, IL6, CRH, TNFSF13B, CSH1, CXCL1, IL17B, PGF, TNFSF9, IFNA17, IL22, NMU, CXCL10, EFNB1, WNT3, WNT11, CX3CL1, GH1, WNT6, CXCL5, WNT2,
CCK, IGF1, TAC4, CCL27, EFNA2, EDA, IFNW1, IL11, TGFB3, PNOC, IL1RN, NPS, IL1B, IFNL3, IFNA13, CCL18, TNFSF15, IFNWP19

Identifier: HGNC group 542
Child terms with annotated genes: Wnt family (WNT) (19); Ephrins (EFN) (8); Growth hormone family (6); VEGF family (VEGF) (5); Neurotrophins (NTF) (7); GDNF family ligands (4); R-spondin family (RSPO) (4); Neuropeptides (70); Transforming growth factor beta superfamily (34); Cytokines (142)
